Gene list: intrinsic component of mitochondrial outer membrane
Species: Homo sapiens
Database: Harmonizome dataset COMPARTMENTS Curated Protein Localization Evidence Scores
Description: The component of the mitochondrial outer membrane consisting of the gene products that have some covalently attached part (e.g. peptide sequence or GPI anchor) which spans or is embedded in one or both leaflets of the membrane. (Gene Ontology, GO_0031306)
Set type: cellular component
Association: protein-cellular component associations by integrating evidence from manual literature curation
Measurement: association by literature curation

Genes (17):
- ABCB6 (ATP binding cassette subfamily B member 6 (LAN blood group))
- DMPK (DM1 protein kinase)
- FUNDC1 (FUN14 domain containing 1)
- MUL1 (mitochondrial E3 ubiquitin protein ligase 1)
- RHOT2 (ras homolog family member T2)
- RHOT1 (ras homolog family member T1)
- FIS1 (fission, mitochondrial 1)
- GDAP1 (ganglioside induced differentiation associated protein 1)
- BNIP3 (BCL2 interacting protein 3)
- PINK1 (PTEN induced kinase 1)
- MFN2 (mitofusin 2)
- MGARP (mitochondria localized glutamic acid rich protein)
- CPT1A (carnitine palmitoyltransferase 1A)
- BAK1 (BCL2 antagonist/killer 1)
- TOMM40 (translocase of outer mitochondrial membrane 40)
- SYNJ2BP (synaptojanin 2 binding protein)
- ARMCX3 (armadillo repeat containing X-linked 3)
